Transcription factor: ZNF710 (zinc finger protein 710)
Species: Homo sapiens
Database: DoRothEA, low-confidence levels D and E
Confidence scale: A (highest, curated) to E (lowest, predicted from motifs or co-expression)

Confidence E, positive mode of regulation (383):
EEIG1, ZBED4, DNMT1, TRAFD1, BCL9L, RHOF, SCAMP4, RNF19B, ALDH5A1, OTUB2, NDUFS1, SP6, FEN1, WIPF2, SLC2A9, PFKFB4, CNOT11, KCNC3, CAPN1, PAK1, RASSF5, CCDC97, SH3BP2, PPP1R9B, CALCOCO2,
ANKH, PLXND1, ANKRD52, POU2F2, NOD2, CEP170B, IFT70B, KCNJ5, HCK, EIF1B, BAK1, GLYR1, AP1B1, SLC11A2, ERBB2, SLC9A1, ANG, ZC3H7B, LASP1, NLRC5, METTL13, PLEC, CELSR2, LLGL1, SRSF9,
MCM4, PRMT2IP, PGM1, SACK1G, CARD9, MEX3A, CKAP4, ZNF668, COMMD5, CYB561, SIPA1L3, DIABLO, PHETA1, NUDT19, GNA15, WWC1, NEK6, MARK2, GSDMA, TERF2IP, RAB11FIP1, SBK1, LGMN, PLBD2, DEPP1,
MED14, RPL36AL, ACOX1, SGSH, RAPGEF1, CARD14, CLUH, UBN1, CHD4, RNF40, PCCB, ZNF185, LFNG, SLC45A3, MAPKAPK3, MCM2, SPINT1, GOLGA2, ZBED10P, BLNK, PTPN6, NAP1L1, UMPS, TTC9, RGS19,
TMED3, SRCAP, CSK, GRIN2D, GCN1, CXCL16, TRIM26, MR1, ATP13A4, STAC3, SCAMP2, RSL24D1, PGBD5, RABEP2, CARM1, PLAGL2, GOT2, VAC14, MGRN1, SNX8, C22orf23, CHST13, TMEM106A, ST6GALNAC3, RGP1,
PLCB2, DNMT3A, TMEM250, EFHD2, TMEM102, VAV2, FBXL18, DAPP1, COX10, IDH2, RAI1, CX3CR1, VCP, PLXNA2, BRF2, PKD2, NLRX1, SLC41A1, ANO8, ELF4, CCDC120, PDCD6, CS, KATNIP, GRB2,
ARPC1B, SPG11, GRIP1, CSF1R, PCDHGA10, SACK1H, ARHGAP30, ZNF142, ABHD17C, GOT1, SUFU, FRMD4A, CYFIP1, RAB3D, FBXL19, HS6ST1, GAA, IGSF3, FERMT3, ZBTB7A, NBEAL2, MRTFA, PLXNB2, DCAF7, SAMD10,
KLHL18, CALML4, TET3, ACOT11, LRRK1, PAQR4, SREBF1, SLC43A2, GPT2, NHSL1, PSD4, RAB27B, PCBD2, SPRYD4, HELZ2, FRMD4B, PLXNA1, SLC25A15, IKBKE, SFXN5, HRH2, SEPTIN9, TNFSF13, ARHGEF11, KCNQ1,
AREL1, OPA3, DENND1C, CASZ1, CAMSAP1, PPIL2, MICALL1, BCL11A, SPARCL1, INCENP, SYK, NUP62, RUNDC1, CNNM4, C6orf132, CES2, EPHA1, TNRC18, TLR7, DNAJC5, PPP6R1, CHTF8, MYO18A, SPTBN2, ZNF774,
TMPRSS13, SKIC2, OSBPL3, E2F2, DEF6, BID, ARRB1, BCKDK, ALDH3B1, TGFB1, CEMIP, SDHC, MEAK7, CRYBG1, FAM78A, RPS6KA1, ARHGAP27, PREP, LILRB1, RREB1, SCRIB, RAB35, ARAP1, MYD88, DPP9,
UNC93B1, RIC8A, TRAF7, MRPL44, PPP1CA, DOP1B, VAV3, XXYLT1, NAGK, SAV1, TMEM164, PCNX3, EXOC7, SMARCA4, SOWAHB, VOPP1, PARP1, ZNF335, RNF123, HCFC1, VANGL2, VWA5A, SH3BP1, IRF5, AP1S1,
ARID1A, TNFAIP2, GBF1, EFNA4, GMIP, RNF31, PTPA, P2RY1, CTR9, PAFAH1B3, WWP2, TRRAP, RPL22, TBC1D14, CDCA4, CHPF2, KDM4A, COXFA4L3, ARHGEF18, PTGFRN, N4BP1, KIF24, ZBTB42, UHRF1, ATP6V0D1,
ITPRIPL2, SHKBP1, SEC24C, AMPD3, NHSL3, KATNB1, NACC1, CHD8, CCDC85C, BZW2, RELL2, PLIN3, GRK2, CYBB, SLC16A5, SELPLG, NUDT4, PSMB10, SIRAL1, PPARGC1B, NCAPD3, ZBTB47, NECTIN1, LPAR2, ZNF469,
LIMK1, SLC37A2, AUTS2, CYSTM1, LST1, SLC38A7, LIMK2, TMEM127, NCKAP1L, MAN2B1, ADCY7, RPS6KA4, ATP11A, UBTF, ZNF384, ESPL1, LPAR5, IQCE, KIFC3, AGPAT3, MYO5B, GINS4, DNAAF5, DNAJC11, CCDC200,
COLGALT1, LARS2, NDUFA9, PCDH1, IL10RA, ADAP2, PHAF1, USP19, RARG, MFN2, KCNK6, TRUB2, MICAL2, UBE2B, BTBD9, NOP9, SLC46A2, GABARAPL1, CANT1, CYTH4, TECPR1, OGDH, ADGRL4, SKP1, TARS2,
MYO9B, WDFY4, AMBRA1, ATXN7L3, RIPK3, HTR7, FKBP15, KDM2B
